# meiotic spindle formation (spindle phase two)

Organism: Nakaseomyces glabratus CBS 138
Source: Gene Ontology annotations
Aspect: biological process
Evidence codes: IEA electronic annotation

The spindle organization process in which the spindle is maintained at a constant length during meiotic metaphase.

Genes annotated directly (1):
- KAR3 (Kar3p): acts upstream of or within, IEA

Identifier: GO:0140642
Parent terms: is a meiotic spindle assembly
